# activation of protein kinase C activity

Organism: Bos taurus
Source: Gene Ontology annotations
Aspect: biological process
Evidence codes: ISS sequence or structural similarity

Any process that initiates the activity of the inactive enzyme protein kinase C.

Genes annotated directly (1):
- LEP (leptin): involved in, ISS

Identifier: GO:1990051
Synonyms: PKC activation; protein kinase C activation
Parent terms: is a activation of protein kinase activity
